Disease: autosomal dominant vitreoretinochoroidopathy
Species: Danio rerio
Database: Alliance of Genome Resources disease annotations
Description: A hereditary retinal dystrophy characterized by abnormal chorioretinal hypopigmentation and hyperpigmentation typically lying between the vortex veins and the ora serrata for 360 degrees and other ocular developmental anomalies that has material basis in heterozygous mutation in the BEST1 gene on chromosome 11q12.3.
Identifier: DOID:0111569
Synonyms: ADVIRC; Vitreoretinochoroidopathy; Vitreoretinochoroidopathy, Autosomal Dominant, With Nanophthalmos; Vitreoretinochoroidopathy dominant; vitreoretinochoroidopathy with microcornea, glaucoma, and cataract; VRCP
Parent terms: is a autosomal dominant disease; is a choroid disease; is a hereditary retinal dystrophy
Evidence codes: IEA electronic annotation

Associated genes (1):
- best1 (bestrophin 1): implicated via orthology, IEA based on BEST1 (Hsa)
